# spermatogenic failure

Organism: Mus musculus
Source: Alliance of Genome Resources disease annotations
Evidence codes: IEA electronic annotation; TAS traceable author statement

A male infertility characterized by disruption of the process of sperm development from diploid cells into mature haploid spermatozoa.

Associated genes (5):
- Rnf212 (ring finger protein 212): implicated via orthology, IEA based on narya (Dme)
- Rnf212b (ring finger protein 212B): implicated via orthology, IEA based on narya (Dme)
- Ccdc34 (coiled-coil domain containing 34): implicated, TAS (Ccdc34<em1Fzg>) PMID:34348960
- Sart3 (squamous cell carcinoma antigen recognized by T cells 3): implicated via orthology, IEA based on Rnp4F (Dme)
- Dynlt2b (dynein light chain Tctex-type 2B): implicated, TAS (Dynlt2b<em1Ktmr>) PMID:39827215

Further genes annotated to more specific terms (200):
Spata16, Pmfbp1, Gm21760, Gm20888, Ttc21a, Ssxb1, Gm10096, Gm10058, Ssxb14, Msh4, M1ap, Spef2, Gm20890, Rpl10l, Pdha2, Srsf6, Gm20937, Gm5935, 1700013H16Rik, Gm5934, Atg4d, Terb2, Catip, Septin12, Gm28553,
Meiob, Gm29276, Gm21117, Ssxb13, Tex11, Cfap54, Klhl10, Gm20911, Gm4297, Ak9, Zswim7, Cfap251, Sun5, Gm28102, Nup210l, Ggn, Gm14632, Actl7a, Gm2012, Taf4b, Gm10486, Ct55, Spink2, Fbxo43, Stk33,
Ccdc188, Cfap57, Fsip2, Dnah12, 4930447C04Rik, Tekt3, Gm10488, Gm773, Ccdc62, Cfap44, Dnah17, Kcnu1, Gm28827, Lrrc23, Aurkc, Cntrob, Gm10147, Iqcn, Gm21996, Ssxb3, Gm21497, Cfap47, Gm14819, Spag17, Cfap70,
Gm35134, Gm28897, Cfap61, Cfap91, Terb1, Gm21095, Drc1, Ssxb15, Gm28891, Slc26a8, Gm21858, Cfap58, Cfap69, Ift74, Gm21861, Nanos1, Gm14525, Dnali1, Gm30737, Gm20792, Acr, Sly, Dnah10, Akap3, Actl9,
Ak7, Dnah1, Gm20736, Xlr, 1700040F15Rik, Slx, Tex14, Gm21256, Catsper1, Kash5, Dnah2, Gm4836, Ttc29, Sohlh1, Gm1993, Gm21518, Rbbp7, Gm10230, Ssxb5, Septin4, Gm28510, Dnah8, Qrich2, Sycp3, Ssxb8,
3830403N18Rik, Zpbp, Gm5168, Cylc1, Pnldc1, Gm28961, Sycp2, Cfap206, Ccdc146, Plcz1, Gm20820, Gm2030, Gm6121, Brdt, Usp9y, Dnhd1, Gm31571, Tex15, Ssxb16, Gm20817, Gm10487, Armc12, Gm20843, Gm29110, Gm28576,
Shoc1, Ssxa1, Gm21173, Cfap43, Gm21865, Armc2, Gm21094, Dpy19l2, Gm28998, Gm21488, Gm29554, Usp26, Ssxb6, Ppp2r3c, Ccin, Ccdc159, Tsga10, Ssxb9, Gm5169, Mei1, Gm28870, Gm21258, Gm21739, Fkbp6, Gm20838,
Wdr19, Spaca1, Nr5a1, Xrcc2, Stag3, Cfap65, Zmynd15, Hsp90b1, Gm29564, Gm21209, Capstert, Cep112, Gm21294, Gm29582, Tdrd9, Gm29866, Syce1, Msh5, Mov10l1, Gm28919, Gm20824, Fancm, Ssxb10, Dzip1, Spata22

Identifier: DOID:0111910
Synonyms: SPGF
Parent terms: is a male infertility
Child terms with annotated genes: X-linked spermatogenic failure 9 (1); spermatogenic failure 2 (1); spermatogenic failure 18 (1); spermatogenic failure 20 (1); spermatogenic failure 3 (2); spermatogenic failure 8 (1); spermatogenic failure 19 (1); spermatogenic failure 12 (1); spermatogenic failure 15 (1); spermatogenic failure 7 (1); spermatogenic failure 17 (1); spermatogenic failure 4 (76); spermatogenic failure 22 (1); spermatogenic failure 10 (1); spermatogenic failure 14 (1); spermatogenic failure 11 (1); spermatogenic failure 23 (1); spermatogenic failure 13 (1); spermatogenic failure 5 (1); X-linked spermatogenic failure 2 (1); Y-linked spermatogenic failure 2 (1); spermatogenic failure 1 (1); spermatogenic failure 68 (1); spermatogenic failure 69 (1); spermatogenic failure 70 (1); spermatogenic failure 71 (1); spermatogenic failure 72 (1); spermatogenic failure 73 (1); spermatogenic failure 74 (1); spermatogenic failure 75 (1); spermatogenic failure 76 (1); spermatogenic failure 77 (1); spermatogenic failure 78 (1); spermatogenic failure 79 (1); spermatogenic failure 80 (1); spermatogenic failure 81 (1); spermatogenic failure 82 (1); spermatogenic failure 83 (1); spermatogenic failure 84 (1); spermatogenic failure 86 (1); spermatogenic failure 87 (1); spermatogenic failure 88 (1); spermatogenic failure 89 (1); spermatogenic failure 90 (1); spermatogenic failure 91 (1); spermatogenic failure 92 (1); spermatogenic failure 93 (1); spermatogenic failure 94 (1); spermatogenic failure 95 (1); X-linked spermatogenic failure 5 (12); X-linked spermatogenic failure 6 (1); X-linked spermatogenic failure 7 (1); X-linked spermatogenic failure 8 (1); spermatogenic failure 96 (1); spermatogenic failure 97 (1); spermatogenic failure 98 (1); spermatogenic failure 99 (1); spermatogenic failure 100 (1); spermatogenic failure 101 (1); spermatogenic failure 102 (1)
